Organism: Homo sapiens
Source: miEAA, NPInter mature

microRNAs (14):
- hsa-miR-1284
- hsa-miR-154-3p
- hsa-miR-155-3p
- hsa-miR-197-3p
- hsa-miR-3115
- hsa-miR-3144-3p
- hsa-miR-493-5p
- hsa-miR-501-3p
- hsa-miR-502-5p
- hsa-miR-513a-3p
- hsa-miR-595
- hsa-miR-7-1-3p
- hsa-miR-7-2-3p
- hsa-miR-922

microRNA set: SNX14
